Organism: Homo sapiens
Source: miEAA, GO Annotations indirect mature

microRNAs (53):
- hsa-miR-4270
- hsa-miR-502-5p
- hsa-miR-4441
- hsa-miR-346
- hsa-miR-125a-3p
- hsa-miR-4668-5p
- hsa-miR-1307-3p
- hsa-miR-765
- hsa-miR-6165
- hsa-miR-6754-5p
- hsa-miR-6783-5p
- hsa-miR-586
- hsa-miR-23a-3p
- hsa-miR-3666
- hsa-miR-6499-3p
- hsa-miR-412-3p
- hsa-miR-10a-5p
- hsa-miR-301b-3p
- hsa-miR-193b-3p
- hsa-miR-191-3p
- hsa-miR-4638-5p
- hsa-miR-93-5p
- hsa-miR-4756-5p
- hsa-miR-20b-3p
- hsa-miR-640
- hsa-miR-1234-3p
- hsa-miR-4295
- hsa-miR-7106-5p
- hsa-miR-4671-3p
- hsa-miR-1321
- hsa-miR-7107-5p
- hsa-miR-128-3p
- hsa-miR-193a-3p
- hsa-miR-3934-5p
- hsa-miR-130b-3p
- hsa-miR-4690-5p
- hsa-miR-4784
- hsa-miR-383-5p
- hsa-miR-6510-5p
- hsa-miR-143-5p
- hsa-miR-6073
- hsa-miR-296-3p
- hsa-miR-454-3p
- hsa-miR-6790-3p
- hsa-miR-130a-3p
- hsa-miR-5700
- hsa-miR-6821-3p
- hsa-miR-142-3p
- hsa-miR-301a-3p
- hsa-miR-3150b-3p
- hsa-miR-378a-5p
- hsa-miR-4739
- hsa-miR-764

microRNA set: regulation of CD8-positive, alpha-beta T cell proliferation (GO:2000564)
